# kinker

Organism: Caenorhabditis elegans
Source: WormBase phenotype annotations

The animal moves or rests with uncharacteristic loss of smooth sinusoidal motion or body posture. Movement is often characterized by severe bending motions, more sharply angled and/or much deeper than stereotypical sinusoidal body bends of the control animals.

Genes whose perturbation gives this phenotype (51):
- ceh-53 (Homeobox domain-containing protein): (allele) WB:WBVar00249549
- coq-1 (All trans-polyprenyl-diphosphate synthase PDSS1): (RNAi) WBPaper00036704
- csq-1 (Calsequestrin): (RNAi) WBPaper00004468
- egl-10 (Regulator of G-protein signaling egl-10): (allele) WBPaper00000635
- egl-2 (Potassium voltage-gated channel protein eag): (allele) WBPaper00000635
- egl-33: (allele) WBPaper00000635
- egl-47 (putative G-protein coupled receptor egl-47): (allele) WBPaper00001133
- egl-6 (G-protein coupled receptors family 1 profile domain-containing protein): (allele) WBPaper00000635
- ing-3 (Inhibitor of growth protein): (allele) WBPaper00032356
- mau-1: (allele) WB:WBVar00144858
- mau-2 (Maternal uncoordinated protein 2): (allele) WB:WBVar00241227
- mum-1: (allele) WB:WBVar00241240
- mum-2: (allele) WB:WBVar00241241
- mum-3: (allele) WB:WBVar00241250
- nas-36 (Zinc metalloproteinase nas-36): (RNAi) WBPaper00006395
- npr-2 (G-protein coupled receptors family 1 profile domain-containing protein): (RNAi) WBPaper00006132
- rotr-1 (Nbl1_Borealin_N domain-containing protein): (RNAi) WBPaper00006395
- sax-3 (Protein sax-3): (allele) WBPaper00003665
- sax-5: (allele) WBPaper00003665
- sax-9: (allele) WBPaper00003665
- unc-1 (Band 7 domain-containing protein;Protein unc-1): (allele) WB:WBVar00142956; (allele) WB:WBVar00143427
- unc-103 (Cyclic nucleotide-binding domain-containing protein;Potassium voltage-gated channel unc-103): (allele) WB:WBVar00144136
- unc-115 (Actin-binding lim zn-finger protein limatin involved in axon guidance): (allele) WB:WBVar00144649
- unc-117: (allele) WB:WBVar00144749
- unc-118: (allele) WB:WBVar00144750
- unc-125: (allele) WB:WBVar00087932
- unc-129 (BMP-like protein unc-129): (allele) WB:WBVar00145247
- unc-13 (Phorbol ester/diacylglycerol-binding protein unc-13;Protein kinase C): (allele) WB:WBVar00142935; (allele) WB:WBVar00143104; (allele) WB:WBVar00143107; 3 more
- unc-18 (Acetylcholine regulator unc-18): (allele) WBPaper00001709
- unc-2 (Voltage-dependent calcium channel type A subunit alpha-1): (allele) WBPaper00001709; (allele) WB:WBVar00089208
- unc-20: (allele) WB:WBVar00142969
- unc-24 (Band 7 domain-containing protein): (allele) WB:WBVar00142989
- unc-26 (Synaptojanin): (allele) WBPaper00001709
- unc-38 (Acetylcholine receptor subunit alpha-type unc-38): (allele) WB:WBVar00143072
- unc-39 (Homeobox protein unc-39): (allele) WB:WBVar00143068
- unc-40 (Netrin receptor unc-40): (allele) WB:WBVar00143078
- unc-41 (Putative stoned B-like protein): (allele) WB:WBVar00143075
- unc-42 (Homeobox protein unc-42): (allele) WB:WBVar00143077
- unc-50 (Protein unc-50): (allele) WB:WBVar00143101
- unc-55 (Nuclear hormone receptor unc-55): (RNAi) WBPaper00006395
- unc-57 (Endophilin-A homolog): (allele) WBPaper00001709
- unc-59 (Septin): (allele) WB:WBVar00143070
- unc-6 (Netrin unc-6): (allele) WB:WBVar00142950
- unc-63 (Acetylcholine receptor subunit alpha-type unc-63): (allele) WB:WBVar00143040
- unc-68 (Ryanodine receptor): (allele) WB:WBVar00143286; (allele) WB:WBVar00143612; (allele) WB:WBVar00144733; 4 more
- unc-7 (Innexin;Innexin unc-7): (allele) WBPaper00033075; (allele) WB:WBVar00087931
- unc-71 (Disintegrin and metalloproteinase domain-containing protein unc-71): (allele) WB:WBVar00143287
- unc-74: (allele) WB:WBVar00143565
- unc-8 (Degenerin unc-8): (allele) WB:WBVar00142933
- unc-85 (putative histone chaperone asf-1): (allele) WB:WBVar00143989
- unc-9 (Innexin;Innexin unc-9): (allele) WB:WBVar00142960

Further genes annotated to more specific terms (6):
- mau-7
- mau-8 (Phosducin domain-containing protein)
- pag-3 (Zinc finger protein GFI1 homolog pag-3)
- unc-11 (Phosphatidylinositol-binding clathrin assembly protein unc-11)
- unc-83 (KASH domain-containing protein;Nuclear migration protein unc-83)
- unc-84 (Nuclear migration and anchoring protein unc-84)

Identifier: WBPhenotype:0000002
Parent terms: is a locomotor coordination variant
Child terms with annotated genes: forward kinker (1); backward kinker (6); kinker from conflicting forward and backward body bend propagation (2)
